Organism: Homo sapiens
Source: Harmonizome dataset GeneSigDB Published Gene Signatures
Set type: PubMedID
Association: gene-PubMedID associations by PubMedID of publication reporting gene signature
Measurement: association by data aggregation

Genes (19):
RAN, FGFR3, MYB, CCND2, MYC, MYCL, PIM2, IL6R, NSD2, MYBL2, MAFG, MAF, TMEM184B, ATF3, BCL2L1, BCL2, BCL3, MYCN, CCND1

Gene set: 18172295-Table1
Study: PMID:18172295
Link: http://genesigdb.org/genesigdb/signaturedetail.jsp?signatureId=18172295-Table1
